ACSS2
Homo sapiens, miEAA, NPInter mature

microRNAs (29):
- hsa-miR-1909-3p
- hsa-miR-1976
- hsa-miR-2116-3p
- hsa-miR-218-1-3p
- hsa-miR-25-3p
- hsa-miR-302a-3p
- hsa-miR-3191-3p
- hsa-miR-3195
- hsa-miR-323b-3p
- hsa-miR-330-3p
- hsa-miR-377-3p
- hsa-miR-4281
- hsa-miR-493-3p
- hsa-miR-548a-5p
- hsa-miR-548b-3p
- hsa-miR-548c-3p
- hsa-miR-548d-3p
- hsa-miR-548h-5p
- hsa-miR-548i
- hsa-miR-548j-5p
- hsa-miR-548k
- hsa-miR-548l
- hsa-miR-548n
- hsa-miR-548w
- hsa-miR-559
- hsa-miR-562
- hsa-miR-665
- hsa-miR-766-3p
- hsa-miR-873-5p
